# GOMF_METAL_CATION_PROTON_ANTIPORTER_ACTIVITY

Organism: Mus musculus
Source: MSigDB 2026.2.Mm, GO molecular function

metal cation:proton antiporter activity

Members (27):
Slc30a5, Slc30a2, Slc9a2, Slc9a8, Slc17a6, Slc30a8, Letm1, Slc9c1, Slc30a9, Slc9a5, Chp2, Tmco3, Slc9a6, Slc9b2, Slc17a7, Slc38a5, Slc30a3, Slc9a3, Slc30a1, Slc38a3, Chp1, Slc9a4, Slc9a1, Ghitm, Slc11a1,
Slc9a9, Slc9a7

Exact source: GO:0051139
